Relations of Homo sapiens TFIP11 in curated interaction databases, through Pathway Commons

TFIP11 interacts with AARD (IntAct/BioGRID) [PMID 32296183]; ABI2 (IntAct/BioGRID) [PMID 25416956, 29892012, 31515488]; ABLIM3 (IntAct/BioGRID) [PMID 32296183]; ACTC1 (BioGRID) [PMID 30890647]; ADAR (BioGRID) [PMID 32433965]; ADARB1 (BioGRID) [PMID 32433965]; AIMP2 (IntAct/BioGRID) [PMID 25416956, 32296183]; AIRIM (IntAct/BioGRID) [PMID 25416956, 32296183]; ANKRD11 (IntAct/BioGRID) [PMID 24722188]; AP1M1 (IntAct/BioGRID) [PMID 32296183]; AQR (IntAct) [PMID 24304693]; ARHGEF9 (IntAct/BioGRID) [PMID 27107012]; ARIH2 (BioGRID) [PMID 35831314]; ARMC7 (IntAct/BioGRID) [PMID 27107012]; ARMCX1 (IntAct/BioGRID) [PMID 25416956, 31515488]; ARNT2 (IntAct/BioGRID) [PMID 24722188]; ATG3 (BioGRID) [PMID 35831314]; ATP5PO (IntAct/BioGRID) [PMID 25416956]; ATPAF2 (IntAct/BioGRID) [PMID 32296183]; AXIN1 (IntAct/BioGRID) [PMID 26871637]; BAG4 (BioGRID) [PMID 34133714]; BAZ2B (IntAct/BioGRID) [PMID 32296183]; BCAS2 (BioGRID) [PMID 33961781, 34133714]; BCL6 (IntAct/BioGRID) [PMID 27107012]; BHLHA9 (IntAct/BioGRID) [PMID 32296183].
TFIP11 interacts with BICD2 (BioGRID) [PMID 34133714]; BMF (IntAct/BioGRID) [PMID 25416956, 31515488, 32296183]; BMI1 (BioGRID) [PMID 24457600]; BRD1 (IntAct/BioGRID) [PMID 32296183]; BTNL9 (BioGRID) [PMID 33961781]; BYSL (IntAct/BioGRID) [PMID 30886144, 32296183]; C2CD6 (IntAct/BioGRID) [PMID 25416956]; CARD9 (IntAct/BioGRID) [PMID 25416956, 32296183]; CAVIN3 (IntAct/BioGRID) [PMID 32296183]; CBX8 (IntAct/BioGRID) [PMID 32296183]; CCDC102B (IntAct/BioGRID) [PMID 32296183]; CCDC116 (IntAct/BioGRID) [PMID 25416956]; CCDC120 (IntAct/BioGRID) [PMID 32296183]; CCDC121 (IntAct/BioGRID) [PMID 25416956, 31515488, 32296183]; CCDC13 (IntAct/BioGRID) [PMID 32296183]; CCDC146 (IntAct/BioGRID) [PMID 25416956, 32296183]; CCDC187 (BioGRID) [PMID 32296183]; CCDC196 (IntAct/BioGRID) [PMID 25416956]; CCDC42 (IntAct/BioGRID) [PMID 25416956, 27107012, 31515488]; CCDC57 (IntAct/BioGRID) [PMID 32296183]; CCDC6 (IntAct/BioGRID) [PMID 32296183]; CCDC68 (IntAct/BioGRID) [PMID 25416956, 31515488, 32296183]; CCHCR1 (IntAct/BioGRID) [PMID 25416956, 27107012, 29892012, 32296183]; CCND3 (IntAct/BioGRID) [PMID 25416956, 31515488]; CCNF (BioGRID) [PMID 36114006].
TFIP11 interacts with CCNG1 (IntAct/BioGRID) [PMID 25416956]; CCNL1 (IntAct/BioGRID) [PMID 25416956]; CCP110 (IntAct) [PMID 16760425]; CD2BP2 (BioGRID) [PMID 35271311]; CDKN1A (IntAct/BioGRID) [PMID 32296183]; CDR2L (IntAct/BioGRID) [PMID 32296183]; CENPU (IntAct/BioGRID) [PMID 25416956, 31515488]; CEP55 (BioGRID) [PMID 34133714]; CEP57 (IntAct/BioGRID) [PMID 25416956, 31515488, 32296183]; CEP57L1 (IntAct/BioGRID) [PMID 25416956]; CEP95 (IntAct/BioGRID) [PMID 32296183]; CFAP184 (IntAct/BioGRID) [PMID 32296183, 33961781]; CFAP206 (IntAct/BioGRID) [PMID 25416956, 31515488]; CFTR (IntAct) [PMID 36012204]; CHD3 (BioGRID) [PMID 28977666]; CHD4 (BioGRID) [PMID 28977666]; CHMP4B (BioGRID) [PMID 31586073]; CIT (BioGRID) [PMID 31586073]; COMTD1 (IntAct/BioGRID) [PMID 26186194, 28514442, 33961781]; COQ8A (IntAct/BioGRID) [PMID 25416956, 25910212, 31515488, 32296183]; COX5B (IntAct/BioGRID) [PMID 25416956, 31515488]; CPEB2 (BioGRID) [PMID 34133714]; CPSF7 (BioGRID) [PMID 34133714]; CRNKL1 (BioGRID) [PMID 35831314]; CSNK2B (BioGRID) [PMID 35271311].
TFIP11 interacts with CT55 (IntAct/BioGRID) [PMID 32296183]; CWC15 (BioGRID) [PMID 35831314]; CWF19L2 (IntAct/BioGRID) [PMID 32296183]; DAXX (IntAct/BioGRID) [PMID 32296183]; DDB1 (BioGRID) [PMID 35271311]; DDRGK1 (BioGRID) [PMID 32807901]; DDX23 (IntAct/BioGRID) [PMID 26186194, 28514442, 33961781, 34079125]; DDX25 (IntAct/BioGRID) [PMID 32296183]; DES (IntAct/BioGRID) [PMID 32296183]; DGCR6 (BioGRID) [PMID 24722188]; DHX15 (IntAct/BioGRID) [PMID 24304693, 27798625, 29021621, 35831314]; DHX16 (BioGRID) [PMID 34133714]; DHX40 (BioGRID) [PMID 34079125]; DHX8 (BioGRID) [PMID 34079125]; DISC1 (IntAct/BioGRID) [PMID 17043677, 31413325]; DNAJC17 (BioGRID) [PMID 33957083, 33961781]; DOT1L (BioGRID) [PMID 35850772]; DPPA3 (IntAct/BioGRID) [PMID 32296183]; DSCAM (IntAct) [PMID 35914814]; DTNB (IntAct/BioGRID) [PMID 32296183]; EAF2 (IntAct/BioGRID) [PMID 27107012]; EFNB1 (BioGRID) [PMID 33961781]; EFTUD2 (BioGRID) [PMID 28515276, 33961781]; EIF3A (IntAct/BioGRID) [PMID 25416956]; EIF3D (IntAct/BioGRID) [PMID 32296183].
TFIP11 interacts with ELAVL2 (IntAct/BioGRID) [PMID 28514442, 33961781]; ENOX2 (BioGRID) [PMID 32296183]; EPM2AIP1 (IntAct/BioGRID) [PMID 32296183]; ESR1 (IntAct/BioGRID) [PMID 31527615]; EXOC3L1 (IntAct/BioGRID) [PMID 32296183]; EXOC8 (IntAct/BioGRID) [PMID 32296183]; EXOSC5 (IntAct/BioGRID) [PMID 32296183, 34133714]; EXOSC7 (BioGRID) [PMID 34133714]; EXOSC8 (BioGRID) [PMID 34133714]; FAM120A (BioGRID) [PMID 33961781]; FAM13C (IntAct/BioGRID) [PMID 25416956, 31515488]; FAM156A (IntAct/BioGRID) [PMID 25416956]; FAM156B (IntAct/BioGRID) [PMID 25416956]; FAM161A (IntAct/BioGRID) [PMID 25416956, 27107012, 31515488, 32296183]; FAM161B (IntAct/BioGRID) [PMID 32296183]; FAM50B (IntAct/BioGRID) [PMID 25416956]; FAM81A (IntAct/BioGRID) [PMID 32296183]; FAM90A1 (IntAct/BioGRID) [PMID 30886144, 32296183]; FANCG (IntAct/BioGRID) [PMID 27107012]; FAS (BioGRID) [PMID 34917906]; FGA (IntAct/BioGRID) [PMID 32296183]; FGL1 (BioGRID) [PMID 26186194]; GADD45GIP1 (IntAct/BioGRID) [PMID 32296183]; GAS2L2 (IntAct/BioGRID) [PMID 32296183]; GCC1 (IntAct/BioGRID) [PMID 25416956].
TFIP11 interacts with GCFC2 (IntAct/BioGRID) [PMID 24304693, 32296183, 35831314]; GEM (IntAct/BioGRID) [PMID 25416956, 31515488, 32296183]; GFAP (IntAct/BioGRID) [PMID 32296183]; GINM1 (IntAct/BioGRID) [PMID 26186194, 28514442, 33961781]; GNG4 (IntAct/BioGRID) [PMID 25416956, 31515488]; GNL3L (BioGRID) [PMID 34133714]; GOLGA1 (IntAct/BioGRID) [PMID 25416956, 32296183]; GOLGA2 (IntAct/BioGRID) [PMID 27107012]; GPR17 (BioGRID) [PMID 33961781]; GPS2 (IntAct/BioGRID) [PMID 25416956, 32296183]; GRAP2 (IntAct/BioGRID) [PMID 27107012]; GSE1 (IntAct/BioGRID) [PMID 32296183]; H4C1 (BioGRID) [PMID 30804502]; H4C11 (BioGRID) [PMID 30804502]; H4C12 (BioGRID) [PMID 30804502]; H4C13 (BioGRID) [PMID 30804502]; H4C14 (BioGRID) [PMID 30804502]; H4C15 (BioGRID) [PMID 30804502]; H4C16 (BioGRID) [PMID 30804502]; H4C2 (BioGRID) [PMID 30804502]; H4C3 (BioGRID) [PMID 30804502]; H4C4 (BioGRID) [PMID 30804502]; H4C5 (BioGRID) [PMID 30804502]; H4C6 (BioGRID) [PMID 30804502]; H4C8 (BioGRID) [PMID 30804502].
TFIP11 interacts with H4C9 (BioGRID) [PMID 30804502]; HAUS1 (IntAct/BioGRID) [PMID 25416956]; HDAC11 (IntAct/BioGRID) [PMID 23752268, 28514442, 33961781]; HDAC4 (IntAct/BioGRID) [PMID 32296183]; HDLBP (BioGRID) [PMID 36244648]; HERC2 (BioGRID) [PMID 29511261]; HIP1R (IntAct/BioGRID) [PMID 32296183]; HMG20B (IntAct/BioGRID) [PMID 25416956]; HMGN2 (IntAct/BioGRID) [PMID 30021884]; HNF4A (BIND) [PMID 14988562]; HNRNPA1 (BioGRID) [PMID 35831314]; HNRNPA2B1 (BioGRID) [PMID 35831314]; HNRNPC (BioGRID) [PMID 35831314]; HNRNPCL2 (BioGRID) [PMID 33961781]; HNRNPM (BioGRID) [PMID 35831314]; HNRNPUL2 (BioGRID) [PMID 33961781]; HOOK1 (IntAct/BioGRID) [PMID 25416956, 31515488, 32296183, 34133714]; HSF2BP (IntAct/BioGRID) [PMID 32296183]; HSP90AA1 (IntAct) [PMID 19875381]; IFI27L1 (BioGRID) [PMID 33961781]; IKBIP (IntAct/BioGRID) [PMID 25416956]; IL16 (IntAct/BioGRID) [PMID 21516116, 32296183]; IMP3 (IntAct/BioGRID) [PMID 25416956, 31515488]; ING3 (IntAct/BioGRID) [PMID 26496610]; IQCF1 (BioGRID) [PMID 26186194, 33961781].
TFIP11 interacts with IQGAP1 (BioGRID) [PMID 27684187]; ISY1 (BioGRID) [PMID 33961781]; JMJD6 (IntAct/BioGRID) [PMID 28514442, 33961781]; JRK (IntAct/BioGRID) [PMID 32296183]; JUN (IntAct) [PMID 25609649]; KANK2 (IntAct/BioGRID) [PMID 32296183]; KANSL1 (IntAct/BioGRID) [PMID 21516116, 25416956, 31515488]; KAT5 (IntAct/BioGRID) [PMID 32296183, 34133714]; KDM1A (IntAct/BioGRID) [PMID 32296183]; KIF20A (BioGRID) [PMID 34133714]; KIF3C (IntAct/BioGRID) [PMID 32296183]; KIF9 (IntAct/BioGRID) [PMID 32296183]; KIFC3 (IntAct/BioGRID) [PMID 30886144, 32296183]; KIZ (IntAct/BioGRID) [PMID 32296183]; KRAS (BioGRID) [PMID 27684187]; KRT1 (IntAct/BioGRID) [PMID 32296183]; KRT20 (IntAct/BioGRID) [PMID 21516116, 25416956, 32296183]; KRT6A (IntAct/BioGRID) [PMID 25416956, 25910212, 31515488]; KRT6B (IntAct/BioGRID) [PMID 25416956, 32296183]; KRT6C (IntAct/BioGRID) [PMID 25416956]; KRT8 (IntAct/BioGRID) [PMID 25416956]; KXD1 (BioGRID) [PMID 33961781]; LATS1 (IntAct/BioGRID) [PMID 25416956, 31515488]; LCA5 (IntAct/BioGRID) [PMID 26638075, 32296183]; LCA5L (IntAct/BioGRID) [PMID 25416956, 31515488].
TFIP11 interacts with LENG1 (IntAct/BioGRID) [PMID 25416956, 30886144, 34133714]; LIN37 (IntAct/BioGRID) [PMID 25416956]; LINC02910 (BioGRID) [PMID 33961781]; LMNA (BioGRID) [PMID 22412018, 34133714]; LMNB2 (IntAct/BioGRID) [PMID 32296183]; LMO1 (IntAct/BioGRID) [PMID 25416956, 31515488, 32296183]; LMO2 (IntAct/BioGRID) [PMID 32296183]; LMO4 (IntAct/BioGRID) [PMID 25416956, 32296183]; LSM3 (IntAct/BioGRID) [PMID 27107012, 33961781, 34133714]; LSP1P3 (BioGRID) [PMID 25416956]; LYSMD1 (IntAct/BioGRID) [PMID 32296183]; MAB21L2 (IntAct/BioGRID) [PMID 32296183]; MAGOH (BioGRID) [PMID 34133714]; MCM7 (IntAct/BioGRID) [PMID 27107012]; MDM2 (BioGRID) [PMID 26460617]; MED1 (BioGRID) [PMID 34133714]; MED17 (BioGRID) [PMID 22939629]; MED24 (BioGRID) [PMID 22939629]; MEN1 (BioGRID) [PMID 35850772]; METTL17 (IntAct/BioGRID) [PMID 21516116, 25416956, 29892012]; MFAP1 (IntAct/BioGRID) [PMID 30886144, 32296183]; MKI67 (IntAct/BioGRID) [PMID 26949251]; MKRN3 (IntAct/BioGRID) [PMID 32296183]; MOV10 (BioGRID) [PMID 22658674]; MPG (BioGRID) [PMID 23537643].
TFIP11 interacts with MRPL11 (IntAct/BioGRID) [PMID 32296183]; MTCL2 (IntAct/BioGRID) [PMID 32296183]; MTFR2 (IntAct/BioGRID) [PMID 25416956]; MXD3 (IntAct/BioGRID) [PMID 28514442, 32296183, 33961781]; MYC (BioGRID) [PMID 29467282, 30415952, 35013218, 36424410]; MYCN (BioGRID) [PMID 35013218]; MYO15B (BioGRID) [PMID 32296183]; MYO1D (BioGRID) [PMID 34133714]; MYOM1 (IntAct/BioGRID) [PMID 32296183]; NAA40 (BioGRID) [PMID 33916271]; NDC80 (IntAct/BioGRID) [PMID 25416956, 32296183]; NDE1 (IntAct/BioGRID) [PMID 24722188]; NDN (IntAct/BioGRID) [PMID 24722188, 26871637]; NEK6 (IntAct/BioGRID) [PMID 32296183]; NFKBID (IntAct/BioGRID) [PMID 32296183]; NFU1 (IntAct/BioGRID) [PMID 25416956, 32296183]; NR2C2 (BioGRID) [PMID 30463901]; NSMF (IntAct/BioGRID) [PMID 32296183]; NTRK1 (BioGRID) [PMID 25921289]; NUP50 (BioGRID) [PMID 34079125]; NUP88 (IntAct/BioGRID) [PMID 32296183]; NXF1 (BioGRID) [PMID 22658674, 34133714]; ODAD3 (IntAct/BioGRID) [PMID 25416956, 32296183]; OIP5 (IntAct/BioGRID) [PMID 25416956, 32296183]; PAXBP1 (IntAct/BioGRID) [PMID 24304693, 26344197].
TFIP11 interacts with PBX3 (IntAct/BioGRID) [PMID 32296183]; PBX4 (IntAct/BioGRID) [PMID 25416956, 29892012, 31515488, 32296183]; PCM1 (IntAct/BioGRID) [PMID 27107012, 34133714]; PDE4DIP (BioGRID) [PMID 25416956]; PHF1 (IntAct/BioGRID) [PMID 32296183]; PIBF1 (BioGRID) [PMID 32296183]; PICK1 (IntAct/BioGRID) [PMID 32296183]; PKN3 (IntAct/BioGRID) [PMID 32296183]; PLEKHA4 (BioGRID) [PMID 31091453]; PLK4 (IntAct/BioGRID) [PMID 32296183]; PNKD (IntAct/BioGRID) [PMID 26186194, 28514442]; POLL (IntAct/BioGRID) [PMID 25416956, 31515488]; POLR1C (IntAct/BioGRID) [PMID 27107012, 32296183]; POM121 (IntAct/BioGRID) [PMID 32296183]; POM121C (BioGRID) [PMID 32296183]; PPFIA3 (IntAct/BioGRID) [PMID 32296183]; PPIE (BioGRID) [PMID 33961781]; PPIL1 (BioGRID) [PMID 33961781]; PPP1R13L (HPRD) [PMID 16760425]; PPP1R16A (IntAct/BioGRID) [PMID 21516116]; PPP1R16B (IntAct/BioGRID) [PMID 27107012]; PPP1R18 (IntAct/BioGRID) [PMID 25416956]; PQBP1 (BioGRID) [PMID 33961781]; PRC1 (BioGRID) [PMID 34133714]; PRKACB (BioGRID) [PMID 34244791].
TFIP11 interacts with PRP4K (BioGRID) [PMID 35271311]; PRPF19 (IntAct/BioGRID) [PMID 24304693, 28514442, 33961781]; PRPF3 (BioGRID) [PMID 26344197]; PRPF31 (IntAct/BioGRID) [PMID 25416956, 25910212, 27107012, 31515488, 32296183, 34133714]; PRPF4 (BioGRID) [PMID 26344197]; PRPF6 (BioGRID) [PMID 34133714]; PRPF8 (IntAct/BioGRID) [PMID 24304693, 28515276]; PSMA4 (IntAct/BioGRID) [PMID 32296183]; PSMC5 (IntAct/BioGRID) [PMID 32296183]; PSTPIP1 (BioGRID) [PMID 26871637]; PTCD1 (IntAct/BioGRID) [PMID 32296183]; PYHIN1 (BioGRID) [PMID 28077445]; RAD18 (BioGRID) [PMID 31076518]; RAF1 (BioGRID) [PMID 36244648]; RANGAP1 (BioGRID) [PMID 35831314]; RBBP6 (BioGRID) [PMID 34133714]; RBM22 (BioGRID) [PMID 34133714]; RBM39 (BioGRID) [PMID 35271311]; RBM7 (BioGRID) [PMID 34133714]; RCOR3 (IntAct/BioGRID) [PMID 25416956]; RET (BioGRID) [PMID 27107012, 34133714]; RHBDD1 (BioGRID) [PMID 31177093]; RHNO1 (IntAct/BioGRID) [PMID 25416956, 27107012, 31515488]; RIN1 (IntAct/BioGRID) [PMID 32296183]; RIOK1 (BioGRID) [PMID 21081503].
TFIP11 interacts with RNF4 (BioGRID) [PMID 29180619]; RNF6 (BioGRID) [PMID 26871637]; RPL23A (BioGRID) [PMID 34133714]; RPUSD3 (BioGRID) [PMID 34133714]; RRP7A (IntAct/BioGRID) [PMID 25416956, 31515488, 34133714]; RSRC1 (IntAct/BioGRID) [PMID 26186194, 28514442, 33961781]; RUNX1T1 (IntAct/BioGRID) [PMID 32296183]; RXRB (IntAct/BioGRID) [PMID 26871637]; S100P (IntAct/BioGRID) [PMID 25416956]; SAP30BP (IntAct/BioGRID) [PMID 25416956, 31515488]; SART1 (BioGRID) [PMID 26344197]; SCNM1 (IntAct/BioGRID) [PMID 27107012, 30886144, 32296183]; SDCBP (IntAct) [PMID 30886144]; SF1 (BioGRID) [PMID 34133714]; SF3A1 (BioGRID) [PMID 35831314]; SF3A2 (BioGRID) [PMID 35831314]; SF3A3 (BioGRID) [PMID 35831314]; SF3B1 (BioGRID) [PMID 35271311]; SF3B2 (BioGRID) [PMID 35831314]; SF3B4 (BioGRID) [PMID 35831314]; SFPQ (BioGRID) [PMID 34133714]; SFR1 (IntAct/BioGRID) [PMID 25416956, 31515488]; SGF29 (IntAct/BioGRID) [PMID 32296183]; SH2D4A (IntAct/BioGRID) [PMID 25416956, 31515488, 32296183]; SH3GLB1 (IntAct/BioGRID) [PMID 25416956, 31515488, 32296183].
TFIP11 interacts with SHANK3 (IntAct/BioGRID) [PMID 21653829]; SMARCB1 (IntAct/BioGRID) [PMID 27229929]; SMARCE1 (IntAct/BioGRID) [PMID 25416956, 31515488, 32296183]; SMC5 (IntAct) [PMID 36373674]; SNAPIN (IntAct/BioGRID) [PMID 32296183]; SNRNP200 (BioGRID) [PMID 35831314]; SNRNP40 (IntAct/BioGRID) [PMID 26186194, 28514442, 33961781, 37689310]; SNRNP48 (BioGRID) [PMID 34133714]; SNRNP70 (BioGRID) [PMID 26344197, 29802200, 35831314]; SNRPA (BioGRID) [PMID 34133714, 35271311, 35831314]; SNRPA1 (BioGRID) [PMID 33961781]; SNRPB (IntAct/BioGRID) [PMID 25416956, 32296183, 33961781, 34133714, 35271311]; SNRPD2 (BioGRID) [PMID 35271311]; SNRPE (IntAct/BioGRID) [PMID 28514442, 33961781]; SNRPF (IntAct/BioGRID) [PMID 28514442, 33961781, 35271311]; SNRPG (BioGRID) [PMID 28514442, 33961781]; SNRPGP15 (IntAct) [PMID 28514442]; SNRPN (IntAct/BioGRID) [PMID 28514442, 33961781, 34133714]; SNW1 (IntAct/BioGRID) [PMID 25416956, 31515488, 32296183, 33961781, 34133714, 35831314]; SNX20 (IntAct/BioGRID) [PMID 25416956, 31515488]; SNX32 (IntAct/BioGRID) [PMID 32296183]; SOX2 (BioGRID) [PMID 34732716]; SP7 (IntAct/BioGRID) [PMID 35140242]; SPG21 (IntAct/BioGRID) [PMID 32296183]; SRPK2 (BioGRID) [PMID 33961781].
TFIP11 interacts with SRPK3 (BioGRID) [PMID 33961781]; SRSF7 (BioGRID) [PMID 33961781]; SSX2IP (IntAct/BioGRID) [PMID 25416956, 27107012, 31515488]; STRA8 (IntAct/BioGRID) [PMID 32296183]; STRN (IntAct/BioGRID) [PMID 25416956]; SUGP1 (BioGRID) [PMID 34133714]; SYCE1 (IntAct/BioGRID) [PMID 27107012]; TAF15 (BioGRID) [PMID 29884807]; TBC1D30 (IntAct/BioGRID) [PMID 32296183]; TBK1 (BioGRID) [PMID 37506885]; TBRG4 (IntAct/BioGRID) [PMID 32296183]; TCAF1 (IntAct/BioGRID) [PMID 25416956, 32296183]; TDP2 (IntAct/BioGRID) [PMID 27107012]; TERF2 (BioGRID) [PMID 20811636]; TFPT (IntAct/BioGRID) [PMID 25416956, 27107012, 31515488]; THAP7 (IntAct/BioGRID) [PMID 25416956, 31515488, 32296183]; THAP8 (IntAct/BioGRID) [PMID 25416956, 31515488]; THOC1 (BioGRID) [PMID 34133714]; TIPARP (BioGRID) [PMID 35439318]; TLE5 (IntAct) [PMID 30886144]; TLK2 (IntAct) [PMID 33323470]; TNIP2 (BioGRID) [PMID 27609421]; TNNT1 (IntAct/BioGRID) [PMID 25416956, 31515488]; TP53 (BioGRID) [PMID 26460617, 35831314]; TPTE2 (IntAct/BioGRID) [PMID 28514442].
TFIP11 interacts with TRA2B (BioGRID) [PMID 35831314]; TRAF3IP3 (IntAct/BioGRID) [PMID 25416956, 31515488]; TRAPPC4 (IntAct/BioGRID) [PMID 21988832]; TRIM45 (IntAct/BioGRID) [PMID 32296183]; TRIM67 (BioGRID) [PMID 36215168]; TRIML2 (IntAct/BioGRID) [PMID 32296183]; TSC1 (IntAct/BioGRID) [PMID 21653829]; TSG101 (IntAct/BioGRID) [PMID 32296183]; TSGA10IP (IntAct/BioGRID) [PMID 32296183]; TSHZ2 (IntAct/BioGRID) [PMID 32296183]; TSHZ3 (IntAct/BioGRID) [PMID 25416956, 31515488, 32296183]; TSPYL4 (IntAct/BioGRID) [PMID 25416956]; TSSC4 (IntAct/BioGRID) [PMID 26186194, 28514442]; TUFT1 (BioGRID/HPRD) [PMID 10806191]; TXLNA (IntAct/BioGRID) [PMID 25416956, 31515488, 32296183]; TXN2 (IntAct/BioGRID) [PMID 32296183]; U2AF2 (BioGRID) [PMID 35831314]; UBR5 (BioGRID) [PMID 31365120]; UBTFL1 (IntAct/BioGRID) [PMID 32296183]; UFL1 (BioGRID) [PMID 32807901]; UNKL (BioGRID) [PMID 34133714]; USP2 (IntAct/BioGRID) [PMID 32296183]; USP6 (BioGRID) [PMID 27107012]; USP7 (BioGRID) [PMID 26460617, 35831314]; UTP14A (BioGRID) [PMID 34133714].
TFIP11 interacts with UTP6 (BioGRID) [PMID 34133714]; VPS37C (IntAct/BioGRID) [PMID 25416956]; VPS39 (IntAct/BioGRID) [PMID 32296183]; WAC (BioGRID) [PMID 32296183]; WASHC3 (IntAct/BioGRID) [PMID 30886144, 32296183]; WBP4 (BioGRID) [PMID 34133714]; XRCC6 (BioGRID) [PMID 30585729]; YJU2B (BioGRID) [PMID 33961781]; ZC2HC1C (IntAct/BioGRID) [PMID 25416956, 30886144, 31515488]; ZC3H18 (BioGRID) [PMID 29298432]; ZCCHC10 (BioGRID) [PMID 33961781]; ZFYVE26 (IntAct/BioGRID) [PMID 25416956, 31515488]; ZGPAT (IntAct/BioGRID) [PMID 25416956, 26871637, 27107012, 31515488, 32296183]; ZMAT2 (IntAct/BioGRID) [PMID 25416956, 31515488]; ZMYND11 (BioGRID) [PMID 35705031]; ZNF417 (IntAct/BioGRID) [PMID 21516116, 25416956]; ZNF572 (IntAct/BioGRID) [PMID 32296183]; ZNF587 (IntAct/BioGRID) [PMID 30886144, 32296183]; ZNF777 (IntAct/BioGRID) [PMID 32296183]; ZRANB1 (BioGRID) [PMID 35944360]; ZSCAN12 (IntAct/BioGRID) [PMID 21516116, 25416956].
TFIP11 is in a complex with ACIN1 (CORUM) [PMID 12226669]; ALYREF (CORUM) [PMID 11991638, 12226669]; AQR (CORUM) [PMID 11991638, 12226669]; BCAS2 (CORUM) [PMID 12226669]; BUD13 (CORUM) [PMID 12226669]; BUD31 (CORUM) [PMID 12226669]; CACTIN (CORUM) [PMID 11991638, 12226669]; CD2BP2 (CORUM) [PMID 12226669]; CDC40 (CORUM) [PMID 11991638, 12226669]; CDC5L (CORUM) [PMID 11991638, 12226669]; CDK12 (CORUM) [PMID 12226669]; CFAP20 (CORUM) [PMID 12226669]; CIRBP (CORUM) [PMID 12226669]; CPSF6 (CORUM) [PMID 12226669]; CRNKL1 (CORUM) [PMID 11991638, 12226669]; CTNNBL1 (CORUM) [PMID 12226669]; CWC15 (CORUM) [PMID 11991638, 12226669]; CWC22 (CORUM) [PMID 11991638, 12226669]; CWC27 (CORUM) [PMID 11991638]; DDX17 (CORUM) [PMID 12226669]; DDX23 (CORUM) [PMID 11991638, 12226669]; DDX39B (CORUM) [PMID 12226669]; DDX3X (CORUM) [PMID 12226669]; DDX41 (CORUM) [PMID 11991638, 12226669]; DDX46 (CORUM) [PMID 12226669].
TFIP11 is in a complex with DDX5 (CORUM) [PMID 11991638, 12226669]; DHX15 (CORUM) [PMID 12226669, 24304693]; DHX16 (CORUM) [PMID 12226669]; DHX35 (CORUM) [PMID 11991638]; DHX38 (CORUM) [PMID 11991638, 12226669]; DHX8 (CORUM) [PMID 11991638, 12226669]; DHX9 (CORUM) [PMID 12226669]; DNAJC8 (CORUM) [PMID 12226669]; EFTUD2 (CORUM) [PMID 11991638, 12226669]; EIF4A3 (CORUM) [PMID 11991638, 12226669]; ESS2 (CORUM) [PMID 11991638, 12226669]; FRG1 (CORUM) [PMID 11991638]; GCFC2 (CORUM) [PMID 24304693]; GPATCH1 (CORUM) [PMID 11991638]; HNRNPA1 (CORUM) [PMID 11991638]; HNRNPA2B1 (CORUM) [PMID 11991638]; HNRNPA3 (CORUM) [PMID 11991638]; HNRNPC (CORUM) [PMID 11991638]; HNRNPF (CORUM) [PMID 11991638]; HNRNPH1 (CORUM) [PMID 11991638]; HNRNPK (CORUM) [PMID 11991638]; HNRNPM (CORUM) [PMID 11991638]; HNRNPR (CORUM) [PMID 11991638]; HNRNPU (CORUM) [PMID 11991638]; HTATSF1 (CORUM) [PMID 12226669].
TFIP11 is in a complex with IGF2BP3 (CORUM) [PMID 12226669]; IK (CORUM) [PMID 12226669]; ISY1 (CORUM) [PMID 11991638, 12226669]; LSM2 (CORUM) [PMID 11991638, 12226669]; LSM3 (CORUM) [PMID 11991638, 12226669]; LSM4 (CORUM) [PMID 12226669]; LSM6 (CORUM) [PMID 12226669]; LSM7 (CORUM) [PMID 12226669]; LUC7L3 (CORUM) [PMID 12226669]; MAGOH (CORUM) [PMID 11991638, 12226669]; MDM2 (CORUM) [PMID 26460617]; MFAP1 (CORUM) [PMID 12226669]; MOV10 (CORUM) [PMID 12226669]; MTREX (CORUM) [PMID 11991638, 12226669]; NCBP1 (CORUM) [PMID 12226669]; NCBP2 (CORUM) [PMID 12226669]; NUDT21 (CORUM) [PMID 12226669]; PABPC1 (CORUM) [PMID 11991638, 12226669]; PAXBP1 (CORUM) [PMID 12226669]; PLRG1 (CORUM) [PMID 11991638, 12226669]; PNN (CORUM) [PMID 11991638]; PPIE (CORUM) [PMID 11991638, 12226669]; PPIH (CORUM) [PMID 12226669]; PPIL1 (CORUM) [PMID 11991638, 12226669]; PPIL2 (CORUM) [PMID 12226669].
TFIP11 is in a complex with PPIL3 (CORUM) [PMID 11991638, 12226669]; PPM1G (CORUM) [PMID 12226669]; PPWD1 (CORUM) [PMID 11991638, 12226669]; PRP4K (CORUM) [PMID 11991638, 12226669]; PRPF18 (CORUM) [PMID 12226669]; PRPF19 (CORUM) [PMID 11991638, 12226669]; PRPF3 (CORUM) [PMID 12226669]; PRPF31 (CORUM) [PMID 12226669]; PRPF4 (CORUM) [PMID 12226669]; PRPF40A (CORUM) [PMID 12226669]; PRPF6 (CORUM) [PMID 11991638, 12226669]; PRPF8 (CORUM) [PMID 11991638, 12226669]; PUF60 (CORUM) [PMID 12226669]; RALY (CORUM) [PMID 11991638]; RBM15 (CORUM) [PMID 12226669]; RBM17 (CORUM) [PMID 12226669]; RBM22 (CORUM) [PMID 11991638, 12226669]; RBM25 (CORUM) [PMID 12226669]; RBM39 (CORUM) [PMID 12226669]; RBM8A (CORUM) [PMID 11991638, 12226669]; RBMX (CORUM) [PMID 11991638]; RNPS1 (CORUM) [PMID 12226669]; SART1 (CORUM) [PMID 11991638, 12226669]; SF1 (CORUM) [PMID 12226669]; SF3A1 (CORUM) [PMID 11991638, 12226669].
TFIP11 is in a complex with SF3A2 (CORUM) [PMID 11991638, 12226669]; SF3A3 (CORUM) [PMID 11991638, 12226669]; SF3B1 (CORUM) [PMID 11991638, 12226669]; SF3B2 (CORUM) [PMID 11991638, 12226669]; SF3B3 (CORUM) [PMID 11991638, 12226669]; SF3B4 (CORUM) [PMID 12226669]; SF3B6 (CORUM) [PMID 12226669]; SLU7 (CORUM) [PMID 11991638, 12226669]; SMNDC1 (CORUM) [PMID 12226669]; SMU1 (CORUM) [PMID 12226669]; SNRNP200 (CORUM) [PMID 11991638, 12226669]; SNRNP27 (CORUM) [PMID 12226669]; SNRNP40 (CORUM) [PMID 11991638, 12226669]; SNRNP70 (CORUM) [PMID 12226669]; SNRPA (CORUM) [PMID 12226669]; SNRPA1 (CORUM) [PMID 11991638, 12226669]; SNRPB (CORUM) [PMID 11991638, 12226669]; SNRPB2 (CORUM) [PMID 11991638, 12226669]; SNRPC (CORUM) [PMID 12226669]; SNRPD1 (CORUM) [PMID 11991638, 12226669]; SNRPD2 (CORUM) [PMID 11991638, 12226669]; SNRPD3 (CORUM) [PMID 11991638, 12226669]; SNRPE (CORUM) [PMID 11991638, 12226669]; SNRPF (CORUM) [PMID 11991638, 12226669]; SNRPG (CORUM) [PMID 11991638, 12226669].
TFIP11 is in a complex with SNU13 (CORUM) [PMID 12226669]; SNW1 (CORUM) [PMID 11991638, 12226669]; SPEN (CORUM) [PMID 12226669]; SRRM1 (CORUM) [PMID 11991638, 12226669]; SRRM2 (CORUM) [PMID 11991638, 12226669]; SRRT (CORUM) [PMID 12226669]; SRSF1 (CORUM) [PMID 11991638, 12226669]; SRSF11 (CORUM) [PMID 12226669]; SRSF2 (CORUM) [PMID 12226669]; SRSF3 (CORUM) [PMID 12226669]; SRSF4 (CORUM) [PMID 12226669]; SRSF5 (CORUM) [PMID 12226669]; SRSF6 (CORUM) [PMID 12226669]; SRSF7 (CORUM) [PMID 12226669]; SRSF9 (CORUM) [PMID 12226669]; SYF2 (CORUM) [PMID 11991638, 12226669]; SYNCRIP (CORUM) [PMID 11991638]; TCERG1 (CORUM) [PMID 12226669]; THOC1 (CORUM) [PMID 12226669]; THOC2 (CORUM) [PMID 12226669]; THOC3 (CORUM) [PMID 12226669]; THOC5 (CORUM) [PMID 12226669]; THOC6 (CORUM) [PMID 12226669]; THOC7 (CORUM) [PMID 12226669]; TP53 (CORUM) [PMID 26460617].
TFIP11 is in a complex with TRA2B (CORUM) [PMID 12226669]; TRIR (CORUM) [PMID 12226669]; TXNL4A (CORUM) [PMID 12226669]; U2AF1 (CORUM) [PMID 11991638, 12226669]; U2AF2 (CORUM) [PMID 12226669]; U2SURP (CORUM) [PMID 12226669]; USP39 (CORUM) [PMID 12226669]; USP7 (CORUM) [PMID 26460617]; VIRMA (CORUM) [PMID 12226669]; WBP11 (CORUM) [PMID 12226669]; WDR83 (CORUM) [PMID 11991638]; WTAP (CORUM) [PMID 12226669]; XAB2 (CORUM) [PMID 11991638, 12226669]; ZCCHC8 (CORUM) [PMID 11991638]; ZNF207 (CORUM) [PMID 12226669].